Organism: Homo sapiens
Source: miEAA, miRPathDB GO Biological process mature

microRNAs (2):
- hsa-miR-138-5p
- hsa-miR-199a-5p

microRNA set: postsynaptic density protein 95 clustering
